Disease: Human papillomavirus infectious disease
Species: Rattus norvegicus
Database: Rat Genome Database disease ontology annotations
Description: A viral infectious disease that has material basis in human papillomaviruses, which establish productive infections only in the stratified epithelium of the skin or mucous membranes. These viruses cause warts and sometimes tumors. They are transmitted by sexual contact.
Identifier: DOID:11166
Synonyms: HPV; Papillomavirus Infection; papillomavirus infections; papillomavirus infectious disease
Parent terms: is a DNA Virus Infections; is a Uterine Cervical Neoplasms; is a Tumor Virus Infections
Child terms with annotated genes: recurrent respiratory papillomatosis (8); common wart (1); skin papilloma (41)
Evidence codes: ISO sequence orthology

Genes annotated directly (20):
- Adar (adenosine deaminase, RNA-specific): exacerbates, ISO PMID:31882741
- Casp8 (caspase 8): ISO from CTD PMID:23358896
- Ccna1 (cyclin A1): ISO from CTD PMID:23358896
- Ccng1 (cyclin G1): disease progression, ISO PMID:16845792
- Cd274 (CD274 molecule): ISO PMID:23521696
- Cdkn2a (cyclin-dependent kinase inhibitor 2A): ISO PMID:16406113; ISO PMID:16415792
- Egfr (epidermal growth factor receptor): disease progression, ISO PMID:31430224
- Fgfr3 (fibroblast growth factor receptor 3): ISO PMID:25056374
- Foxp3 (forkhead box P3): susceptibility, ISO PMID:31177386
- Gstm1 (glutathione S-transferase mu 1): ISO PMID:16360200
- Il1rl1 (interleukin 1 receptor-like 1): ISO PMID:30935248
- Mir20a (microRNA 20a): ISO PMID:26781875
- Mir21 (microRNA 21): ISO PMID:26010154
- Mx1 (MX dynamin like GTPase 1): exacerbates, ISO PMID:28736973
- Pten (phosphatase and tensin homolog): ISO PMID:24616007; ISO PMID:28945300
- RT1-Db1 (RT1 class II, locus Db1): susceptibility, ISO PMID:12918070; ISO PMID:12941545; ISO PMID:19272325
- RT1-Hb-ps1 (RT1 class II, locus Hb, pseudogene 1): susceptibility, ISO PMID:17349874
- Tlr3 (toll-like receptor 3): resistance, ISO PMID:20473890
- Tlr9 (toll-like receptor 9): resistance, ISO PMID:20473890
- Vamp7 (vesicle-associated membrane protein 7): ISO from CTD PMID:23358896

Shown not to apply (1):
- Mthfr (methylenetetrahydrofolate reductase): no association, ISO PMID:23444906

Further genes annotated to more specific terms (41):
- Birc2 (baculoviral IAP repeat-containing 2)
- Birc3 (baculoviral IAP repeat-containing 3)
- Ccl20 (C-C motif chemokine ligand 20)
- Cd8a (CD8 subunit alpha)
- Cib1 (calcium and integrin binding 1)
- Clu (clusterin)
- Ctla4 (cytotoxic T-lymphocyte-associated protein 4)
- Cxcr4 (C-X-C motif chemokine receptor 4)
- Fgf10 (fibroblast growth factor 10)
- Ifna1 (interferon, alpha 1)
- Il10 (interleukin 10)
- Il12b (interleukin 12B)
- Il2 (interleukin 2)
- Il21 (interleukin 21)
- Il4 (interleukin 4)
- Il6 (interleukin 6)
- Il7 (interleukin 7)
- Itgal (integrin subunit alpha L)
- Klrk1 (killer cell lectin like receptor K1)
- Mapk8 (mitogen-activated protein kinase 8)
- Myd88 (MYD88, innate immune signal transduction adaptor)
- Ncr1 (natural cytotoxicity triggering receptor 1)
- Nlrp1a (NLR family, pyrin domain containing 1A)
- Nlrp3 (NLR family, pyrin domain containing 3)
- Nrg1 (neuregulin 1)
- Pdcd1 (programmed cell death 1)
- Ptpn11 (protein tyrosine phosphatase, non-receptor type 11)
- Ptpn6 (protein tyrosine phosphatase, non-receptor type 6)
- Rhoh (ras homolog family member H)
- RT1-Bb (RT1 class II, locus Bb)
- Serpinf1 (serpin family F member 1)
- Tap1 (transporter 1, ATP binding cassette subfamily B member)
- Tgfb1 (transforming growth factor, beta 1)
- Tlr2 (toll-like receptor 2)
- Tlr4 (toll-like receptor 4)
- Tlr7 (toll-like receptor 7)
- Tlr8 (toll-like receptor 8)
- Tmc6 (transmembrane channel like 6)
- Tmc8 (transmembrane channel-like 8)
- Tnf (tumor necrosis factor)
- Tnfrsf18 (TNF receptor superfamily member 18)
